Gene set: Selenocompound metabolism
Species: Caenorhabditis elegans
Database: WormEnrichr library KEGG 2019
Set type: genes taking part in a curated pathway

Genes (14):
pps-1, nkat-1, cth-2, pstk-1, metr-1, secs-1, Y105E8A.20, trxr-2, seld-1, scly-1, mars-1, cth-1, nkat-3, trxr-1
